GO term: DNA strand elongation
Species: Macaca mulatta
Database: Gene Ontology annotations
Description: The DNA metabolic process in which an existing DNA strand is extended by activities including the addition of nucleotides to the 3' end of the strand.
Identifier: GO:0022616
Parent terms: is a DNA metabolic process
Child terms with annotated genes: DNA strand elongation involved in DNA replication (14); telomeric 3' overhang formation (4)
Aspect: biological process
Evidence codes: IEA electronic annotation

Genes annotated directly (1):
- TERT (telomerase reverse transcriptase): involved in, IEA

Further genes annotated to more specific terms (18):
DCLRE1B, GINS1, LIG1, LIG3, MCM3, MCM4, MCM7, MRE11, NBN, PCNA, POLA1, POLD2, POLD3, POLE, POLE3, RAD50, RFC3, SLC25A16
